Organism: Homo sapiens
Source: DSigDB
Evidence: text mining of abstracts

Genes named with it (1):
- ACE (angiotensin I converting enzyme): PMID 22382639, 21656050, 21221562, 24165948, 24666651

Compound: Dexrazoxane
